Zkscan1
Mus musculus, miEAA, TransmiR Transcription factors precursor

microRNAs (25):
mmu-mir-8099-1, mmu-mir-6991, mmu-mir-6236, mmu-mir-1271, mmu-mir-7090, mmu-mir-3109, mmu-mir-3971, mmu-mir-3089, mmu-mir-1936, mmu-mir-6418, mmu-mir-7687, mmu-mir-6995, mmu-mir-3473f, mmu-mir-7011, mmu-mir-3080, mmu-mir-5616, mmu-mir-5620, mmu-mir-6977, mmu-mir-7017, mmu-mir-6952, mmu-mir-6927, mmu-mir-8107, mmu-mir-1956, mmu-mir-101c, mmu-mir-6903
